WP47 Hedgehog Signaling Pathway
Homo sapiens, miEAA, miRWalk Pathways mature

microRNAs (28):
- hsa-miR-1-3p
- hsa-miR-124-3p
- hsa-miR-125b-5p
- hsa-miR-1301-3p
- hsa-miR-142-3p
- hsa-miR-148b-3p
- hsa-miR-155-5p
- hsa-miR-196a-5p
- hsa-miR-212-3p
- hsa-miR-26b-5p
- hsa-miR-31-5p
- hsa-miR-324-3p
- hsa-miR-324-5p
- hsa-miR-326
- hsa-miR-331-3p
- hsa-miR-335-5p
- hsa-miR-338-3p
- hsa-miR-342-5p
- hsa-miR-378a-3p
- hsa-miR-378a-5p
- hsa-miR-455-3p
- hsa-miR-484
- hsa-miR-494-3p
- hsa-miR-877-5p
- hsa-miR-92a-3p
- hsa-miR-92b-3p
- hsa-miR-93-3p
- hsa-miR-93-5p
